complement component C3b binding
Bos taurus, Gene Ontology annotations

Binding to a C3b product of the complement cascade.

Identifier: GO:0001851
Parent terms: is a opsonin binding; is a complement binding
Aspect: molecular function
Evidence codes: IBA biological aspect of ancestor; IEA electronic annotation

Genes annotated directly (4):
- CFH (complement factor H): enables, IBA
- LOC100336868 (complement factor H): enables, IBA
- LOC519737 (complement factor H-related protein 2): enables, IBA
- VSIG4 (V-set and immunoglobulin domain containing 4): enables, IBA; IEA
